neurodevelopmental disorder with behavioral, ear, and skeletal abnormalities
Xenopus laevis, Alliance of Genome Resources disease annotations

An autosomal dominant intellectual developmental disorder characterized by behavioral phenotypes and a variable set of malformations, including brain anomalies, clubfeet, skeletal abnormalities, and facial dysmorphism that has material basis in heterozygous mutation in the FEM1B gene on chromosome 15q23.

Identifier: DOID:0070809
Synonyms: NEDBES
Parent terms: is a autosomal dominant intellectual developmental disorder; is a Musculoskeletal Abnormalities
Evidence codes: IEA electronic annotation

Associated genes (2):
- fem1b.L (fem-1 homolog B L homeolog): implicated via orthology, IEA based on FEM1B (Hsa)
- fem1b.S (fem-1 homolog B S homeolog): implicated via orthology, IEA based on FEM1B (Hsa)
